# Small conductance calcium-activated potassium channels (SM-KCA)

Organism: Drosophila melanogaster
Source: FlyBase gene groups

Members (1):
- SK (small conductance calcium-activated potassium channel)

Identifier: FBgg0002019
Parent terms: subgroup of Calcium-activated potassium channels (CAKC)
